# alaninuria

Organism: Mus musculus
Source: Mouse Genome Informatics, Mammalian Phenotype annotations of single-gene genotypes

excretion of excessive amounts of alanine in the urine

Genes whose perturbation gives this phenotype (1):
- Slc6a19 (solute carrier family 6 (neurotransmitter transporter), member 19): Slc6a19<tm1Dgen>/Slc6a19<tm1Dgen> PMID:21636576

Identifier: MP:0031641
Synonyms: increased urinary alanine level; increased urine alanine level
Parent terms: is a aminoaciduria; is a increased alanine level
